GO term: receptor-mediated endocytosis involved in cholesterol transport
Species: Bos taurus
Database: Gene Ontology annotations
Description: A receptor-mediated endocytosis process involved in intracellular cholesterol transport.
Identifier: GO:0090118
Parent terms: is a receptor-mediated endocytosis; is a intracellular transport; part of intracellular cholesterol transport
Aspect: biological process
Evidence codes: IBA biological aspect of ancestor; IEA electronic annotation

Genes annotated directly (1):
- LDLR (low density lipoprotein receptor): involved in, IBA; IEA
